microRNA set: GO0005778 peroxisomal membrane
Species: Rattus norvegicus
Database: miEAA, miRWalk GO mature

microRNAs (2):
- rno-miR-290
- rno-miR-292-5p
